Organism: Candida dubliniensis CD36
Source: Gene Ontology annotations
Aspect: molecular function
Evidence codes: IEA electronic annotation

Genes annotated directly (1):
- CD36_50310 (ribonuclease): enables, IEA

Further genes annotated to more specific terms (2):
- DNA2 (bifunctional ATP-dependent DNA helicase/ssDNA endodeoxyribonuclease)
- RAD1 (ssDNA endodeoxyribonuclease)

GO term: single-stranded DNA endonuclease activity
Catalysis of the hydrolysis of ester linkages within a single-stranded deoxyribonucleic acid molecule by creating internal breaks.
Identifier: GO:0000014
Synonyms: single-stranded DNA endodeoxyribonuclease activity
Parent terms: is a DNA endonuclease activity; is a hydrolase activity, acting on ester bonds
Child terms with annotated genes: 3' overhang single-stranded DNA endonuclease activity (1); 5' overhang single-stranded DNA endonuclease activity (1)
